Organism: Homo sapiens
Source: ChEA3 tissue library, circulatory
Content: genes co-expressed with the factor in samples of this tissue

Co-expressed genes (300):
ZNF483, FAM221A, ZNF383, ZNF774, MGAT4C, C2orf92, AP4S1, SLC27A5, C4orf36, SLFN12L, SLC14A2, RP11-33B1.1, GABPB2, ZNF506, SAG, ZNF431, INO80D, HLA-DQA1, SNX29P2, ZNF430, IYD, FAM227A, CATSPER2, GALR1, PRDM7,
MTO1, KIR3DX1, CCDC30, C12orf76, PDE6A, SGK3, GLB1L3, ZNF891, ZNF554, C5AR2, SPN, MCF2L2, AC009060.1, PCDHA4, BBIP1, TMEM236, SRGAP3, CDKL5, CTD-2554C21.2, GCSAML, SACK1F, SPIB, ARHGAP15, SLC71A3P, MYCBPAP,
DMAC2L, CFAP92, RP5-1000K24.2, GREB1, SPATA6L, AC008914.1, GPR155, TRIM52, ACSBG1, RP11-153M7.3, EYS, AC073333.1, PGBD2, WFDC1, TMEM213, SMIM8, ZNF37BP, SEC14L5, CCDC200, DLEU1, ZNF675, PTBP2, HYCC2, ZNF382, TRMT9B,
FGD2, CFAP74, TCF23, CCDC7, OPRD1, RP11-453N18.1, N4BP2L2, KLRD1, SIDT1, CHRNA7, RPS6KA5, CHRM5, TMC2, KIN, MTRFR, TRAPPC3L, ZBTB20, PLG, TPRXL, ZNF652, SLC35E3, HCAR1, NIBAN3, ZNF546, CTC-281F24.3,
OLA1P3, HTN1, SFXN2, KCNJ5, ZNF33A, CTD-2311M21.2, UNC13C, C2orf81, MUC20, ZNF571, NANOG, GPR82, RASEF, DISP2, RP11-1023L17.1, ZDHHC15, KIF6, RP11-455G16.1, CYB5R5, ZNF43, TSPAN10, QTMAN, AL023806.1, SFT2D2, ZNF345,
MRPS17P1, ZNF519, ZC3H11D, ZNF529, GADL1, PTGR2, ZNF556, OPRM1, POU5F2, GRAMD4P3, HELB, CCDC125, ZNF154, RNF125, WHAMMP3, ZNF283, KANSL1L, ASPA, ZNF844, ZNF347, ZNF440, ZNF708, C8orf34, L2HGDH, MAGI2,
ZFP82, CFAP221, ADCY2, CTD-2206N4.4, RP11-307A17.2, PGM5P2, SERPINA10, TRIM73, ACSM2B, GNAL, TEX35, ATXN3, PRRG4, KCNV1, FTO, NWD1, METTL21A, ALG13, AGO3, BLOC1S6, ZBTB25, REL, SPRYD4, XKR4, AP002962.1,
EFCAB6, TUT4, AVIL, STK3, RHD, ZNF665, ABHD12B, KPNA5, SPINK9, ZFP14, RP11-646I6.3, ZNF680, ZNF527, ASB3, ADGRE2, KLF8, ACBD7, PAG1, INTS6, ANXA13, B3GAT1, RP11-386I23.1, FAM47E, ZC3H12D, FGF13,
RP11-1110J8.1, LHFPL5, PARP15, RGMA, RPS20P22, RPAP2, C4BPB, TMEM116, LCOR, NCKAP1L, OPHN1, HLA-L, CYSLTR1, DRC8, ZNF670-ZNF695, ZNF101, MED28, ADGRG2, PLXDC1, FAM153B, NPIPB4, ODF2L, ZNF224, SCIMP, DDHD1,
SLC9A4, DELEC1, ZNF566, CYP4F8, HERC2P8, ADH4, STK33, CCDC122, TMEM212, C15orf40, ZKSCAN3, ZNF791, C3orf62, ZNF518A, CTCFL, PPP2R5C, ABO, SLC25A16, NECTIN4-AS1, NOPCHAP1, DENND1B, LCLAT1, ASH1L, CD226, XRCC2,
EFCAB5, GNRHR2, ZNF493, MPP7, CYB5R4, PATE4, ITK, EPPIN, UBE3D, WDR31, KCNB1, NXNL2, PHC3, KLHL33, RP11-226E21.4, AKR1B15, C2CD3, PRSS27, AP3B2, GYG2P1, SH2D3A, SLC35A3, MYO1F, AC109486.1, CATSPERG,
GTF2IRD2, MLANA, UBN2, WDPCP, ZNF562, GOLGA2P5, SPP2, CA5B, ETF1P2, FAM241A, HERC2P5, ADGRF1, PIAS2, PLEKHM3, OR7D2, LRRTM2, ATP10B, MDM4, PAPOLG, NPFFR1, SSBP2, NEDD4, CFAP97D1, CCDC171, ZNF667

Transcription factor: ZNF793 (zinc finger protein 793)
